# PD215262

Organism: Homo sapiens
Source: Probes & Drugs

Targets (7):
- HDAC2 (histone deacetylase 2): biochemical pActivity 6.56; cellular pActivity 6.56
- HDAC3 (histone deacetylase 3): cellular pActivity 6.79
- HDAC6 (histone deacetylase 6): biochemical pActivity 8.18; cellular pActivity 8.23
- NCOR2 (nuclear receptor corepressor 2): cellular pActivity 6.79
- CRBN (cereblon): cellular pActivity 8.19
- HDAC4 (histone deacetylase 4): biochemical pActivity 5.28
- HDAC1 (histone deacetylase 1): biochemical pActivity 6.95; cellular pActivity 6.94
